Salmonella enterica subsp. enterica serovar Dublin str. CT_02021853: curated Gene Ontology annotations
Source: UniProt-GOA
Evidence codes: ISS sequence or structural similarity

extracellular region (cellular component, GO:0005576)
- sopA (E3 ubiquitin-protein ligase SopA): located in, ISS

glycerol kinase activity (molecular function, GO:0004370)
- glpK (Glycerol kinase): enables, ISS

magnesium ion binding (molecular function, GO:0000287)
- cof (HMP-PP phosphatase): enables, ISS

phosphatase activity (molecular function, GO:0016791)
- cof: enables, ISS

protein homodimerization activity (molecular function, GO:0042803)
- hemF (Oxygen-dependent coproporphyrinogen-III oxidase): enables, ISS

ribonucleoside triphosphate phosphatase activity (molecular function, GO:0017111)
- yjjX (Inosine/xanthosine triphosphatase): enables, ISS

ubiquitin-protein transferase activity (molecular function, GO:0004842)
- sopA: enables, ISS

glycerol metabolic process (biological process, GO:0006071)
- glpK: involved in, ISS

protein ubiquitination (biological process, GO:0016567)
- sopA: involved in, ISS
